# Villous atrophy

Organism: Homo sapiens
Source: DisGeNET, all sources
Class: Finding

Score 0.1 to 0.3 (19):
IL2RA, EPCAM, CIITA, MPI, MYO5B, PCSK1, RFX5, RFXAP, SKIC2, STAT1, STX3, ADAM17, WNT2B, RFXANK, DGAT1, SKIC3, ALG3, SPINK5, FOXP3

UMLS: C0554101
